Gene set: ING5
Species: Homo sapiens
Database: Harmonizome dataset Pathway Commons Protein-Protein Interactions
Description: inhibitor of growth family, member 5. The protein encoded by this gene is similar to ING1, a tumor suppressor protein that can interact with TP53, inhibit cell growth, and induce apoptosis. This protein contains a PHD-finger, which is a common motif in proteins involved in chromatin remodeling. This protein can bind TP53 and EP300/p300, a component of the histone acetyl transferase complex, suggesting its involvement in TP53-dependent regulatory pathway. [provided by RefSeq, Jul 2008] (NCBI Entrez Gene Database, 84289)
Link: http://www.ncbi.nlm.nih.gov/gene/84289
Set type: interacting protein
Association: protein-protein associations from low-throughput or high-throughput protein-protein interaction data
Measurement: association by data aggregation

Genes (33):
KXD1, MEST, H3C15, EP300, MCM4, HTT, KAT7, KAT6A, KAT6B, HAP1, GCSH, APC, TADA3, TAF1D, TP53, BRPF3, PCM1, UBC, CDKN1A, BRPF1, NAV2, BRD1, BARD1, VIM, MEAF6,
CEP126, APLP1, SIRAL1, MCM2, MCM6, H3C2, PARP2, PRMT5
